Set: melanization defense response (GO:0035006)
Species: Drosophila melanogaster
Database: FlyEnrichr library GO Biological Process 2018
Set type: genes annotated to a Gene Ontology biological process

Genes (42):
- Als2 (Amyotrophic lateral sclerosis 2)
- aPKC (atypical protein kinase C)
- bsk (basket)
- Cdc42 (Cell division cycle 42)
- Cdk5 (Cyclin-dependent kinase 5)
- Cdk5alpha (Cdk5 activator-like protein)
- Dark (Death-associated APAF1-related killer)
- DCTN1-p150 (Dynactin 1, p150 subunit)
- DCX-EMAP (Doublecortin-domain-containing echinoderm-microtubule-associated protein)
- Dhc64C (Dynein heavy chain 64C)
- dia (diaphanous)
- dl (dorsal)
- Dronc (Death regulator Nedd2-like caspase)
- Eb1 (Eb1)
- egr (eiger)
- Elp6 (Elongator complex protein 6)
- Eph (Eph receptor tyrosine kinase)
- Ephrin (ephrin)
- Exn (Ephexin)
- Flo2 (Flotillin 2)
- Gr28b (Gustatory receptor 28b)
- grim (grim)
- hep (hemipterous)
- Itgbn (Integrin betanu subunit)
- LanA (Laminin A)
- MP1 (Melanization Protease 1)
- Nrg (Neuroglian)
- PPO1 (Prophenoloxidase 1)
- PPO2 (Prophenoloxidase 2)
- PPO3 (Prophenoloxidase 3)
- Pten (Phosphatase and tensin homolog)
- Rac1 (Rac1)
- Rac2 (Rac2)
- Rho1 (Rho1)
- RhoBTB (Rho-related BTB domain containing)
- RhoGEF3 (Rho guanine nucleotide exchange factor 3)
- RhoL (Rho-like)
- Shc (SHC-adaptor protein)
- Sp7 (Serine protease 7)
- Spn27A (Serpin 27A)
- Vav (Vav guanine nucleotide exchange factor)
- Zir (Zizimin-related)
